rab6a
Homo sapiens, Harmonizome dataset GeneRIF Biological Term Annotations

RAB6A, member RAS oncogene family. This gene encodes a member of the RAB family, which belongs to the small GTPase superfamily. GTPases of the RAB family bind to various effectors to regulate the targeting and fusion of transport carriers to acceptor compartments. This protein is located at the Golgi apparatus, which regulates trafficking in both a retrograde (from early endosomes and Golgi to the endoplasmic reticulum) and an anterograde (from the Golgi to the plasma membrane) directions. Myosin II is an effector of this protein in these processes. This protein is also involved in assembly of human cytomegalovirus (HCMV) by interacting with the cellular protein Bicaudal D1, which interacts with the HCMV virion tegument protein, pp150. Multiple alternatively spliced transcript variants encoding different isoforms have been identified. [provided by RefSeq, Aug 2011] (NCBI Entrez Gene Database, 5870)

Set type: biological term
Association: gene-biological term associations from literature-supported statements describing functions of genes
Measurement: association by literature curation

Genes (5):
GOLGB1, RAB6C, RAB33B, RAB6A, RGP1
